# CAMA-1

Organism: Homo sapiens
Source: Enrichr library DepMap CRISPR GeneDependency CellLines 2023
Set type: genes whose CRISPR knockout reduces the fitness of a cancer cell line
Resource: https://depmap.org/

Genes (381):
AAAS, ADPRHL1, ADSS2, AGAP2, AKR1D1, ALG10B, AMBRA1, AP5B1, ARHGAP11A, ARHGEF35, ARHGEF5, ASB6, ASF1B, ASH1L, ATG9A, ATP23, ATP5MC2, B4GAT1, BAP1, BBLN, BBS1, BICDL2, BIRC2, BRI3, BRMS1,
BRPF1, BTAF1, C17orf58, C8orf33, C9orf78, CA5A, CARM1, CASZ1, CATSPERQ, CCDC87, CCNC, CCS, CDC25B, CDC42EP2, CDC42SE1, CENPX, CEP131, CEP43, CEP55, CHAMP1, CHKA, CHMP1A, CHRNG, CHTF18, CHTF8,
CHTOP, CIAO2A, CIT, CKS2, CLDN6, CNIH2, CNIH4, COMMD5, COX11, COXFA4, CPT1A, CREBBP, CRYGD, CSDE1, CSH2, CTAGE9, CTDNEP1, CTTN, CUL2, CWC25, CYB561D1, CYB5R4, CYC1, DCAF15, DDA1,
DDN, DDX19A, DNAJB6, DPM2, DPP3, DPY19L2, DRG1, DUSP8, EED, EEF1D, EEFSEC, EIF3L, ESR1, EXOC7, EXTL2, F3, FAAP20, FADD, FAM25A, FAM89B, FAM91A1, FBLIM1, FBXL6, FBXO11, FERMT2,
FIBP, FKBP1A, FOXA1, FOXH1, FOXK1, GATA3, GCN1, GJA3, GLI4, GML, GMNN, GOLGA6B, GOLGA8R, GPAT2, GPIHBP1, GRHL2, GSDMA, GTF2I, GUCA2A, H2AC21, H2AC7, H2AC8, H3-4, H3C1, HAPLN2,
HAPSTR1, HCFC1R1, HCN2, HECTD1, HENMT1, HEXIM1, HIPK1, HJV, HNRNPA1, HNRNPA1L2, HSD17B12, HSF1, IDH3A, IFITM2, IL9R, INHBE, INS, IPPK, ITGAV, ITGB5, JAZF1, JMJD6, KAT6A, KCNA10, KCNJ9,
KCNK7, KCTD10, KEAP1, KIF14, KIF18B, KIFBP, KMT2B, KMT2D, KMT5B, KPNA2, KRABD5, KRT33A, KRTAP10-1, KRTAP10-9, KRTAP19-3, KRTAP5-3, KRTCAP2, LAGE3, LAMTOR4, LARP4, LCE1B, LCE3A, LCN10, LCN15, LCN6,
LCN8, LDB1, LEMD2, LGALS9B, LIN54, LLGL2, LLPH, LRRC24, LRRC37A2, LRRC37A3, LRRC37B, LRRC73, LST1, LY6K, LYPD2, MAEA, MAF1, MAFA, MAP3K11, MAP3K7, MAPK15, MAPRE1, MARCHF5, MARCHF9, MARK2,
MBTPS2, MEAF6, MED13, MEMO1, MEX3A, MIB1, MICB, MICOS10, MINDY2, MKRN1, MNT, MOG, MOGAT2, MRGPRD, MRGPRF, MT1G, MUC20, MUS81, MXD3, MXRA7, MYBPHL, MYO1H, MZF1, NAMPT, NAPRT,
NFE2L3, NFKBIE, NKAPD1, NME2, NPB, NRBF2, NRBP2, NUP35, NUTM2A, NXT1, OGFR, OLFML3, OR5A1, OR6C6, ORC3, PACS1, PAK2, PAQR6, PARP10, PC, PCNX3, PDCD5, PDCD6, PDCD6IP, PDPR,
PDZK1, PGBD2, PGM2L1, PIERCE1, PIGH, PITPNM1, PLAA, PLEC, PNISR, PNKP, POGZ, POT1, PPP1R1A, PPP6C, PPP6R3, PRAMEF18, PRAMEF20, PRKAG1, PRR7, PRRC2A, PRUNE1, PSMG1, PSRC1, PSTK, PXN,
PYM1, QRICH1, RAB24, RAB35, RANBP1, RARA, RASA4, RBM10, RCE1, RELA, RHBDF1, RHOD, RHPN1, RIN1, RNF168, RNF31, RNF5, RPRD2, RRAGA, RSPH9, SAMD4B, SCNM1, SCRIB, SCRT1, SCYL1,
SDHA, SDHB, SERINC4, SH3BP5L, SHARPIN, SIMC1, SIPA1, SIVA1, SLC25A10, SLC25A38, SLC29A2, SLC44A3, SLC52A2, SLC6A17, SMIM3, SNX32, SPDEF, SRRM2, SSBP3, STRIP1, SUZ12, SYPL2, SYT12, TACC1, TACC3,
TADA3, TEPSIN, TFAP2A, TFPT, TIGD3, TIGD5, TM2D2, TMEM201, TMEM240, TMEM276, TMSB10, TMT1A, TMX2, TNFRSF12A, TNXB, TOP1MT, TOX4, TRAF2, TRIM46, TRIM61, TRPS1, TSFM, TSPAN17, TSPAN31, TSPYL5,
TTC14, TYRO3, UBB, UBE2H, UBE2Q1, UBE2V1, UBL4B, UIMC1, UQCR11, USH1G, USP14, VOPP1, WDR26, WDR48, XRRA1, YIF1A, YIPF3, ZBTB12, ZBTB7B, ZBTB9, ZC3H3, ZDHHC24, ZFP41, ZFP57, ZFX,
ZNF217, ZNF468, ZNF593, ZNF687, ZNF696, ZNRD2
